Factor: CDK9 (cyclin dependent kinase 9) (part 1 of 10)
Species: Homo sapiens
Database: GTRD 20.06
Method: at least one ChIP-seq meta-cluster of the factor in the promoter, -1000 to +100 bp from the transcription start site

Bound genes (25506):
FBXL12, GCA, RPS13P1, SNAP25-AS1, ENSG00000239539, MIR4436A, ENSG00000269054, PRKACB, MXD4, RAB21, ZBTB10, DIS3L2, GLA, AL049874.3, PPP1R3B, CD40, FCAR, PCP4, TMEM62, TMEM116, SEC61G, PLEKHO2, LAPTM4B, TMEFF1, LOC100996437,
DSCR8, NDUFA13, PRR19, THOC1, ZNF474-AS1, CRYBG1, ZFP36L1, DTWD2, ZNF165, MIR7156, SLC12A9, DSP-AS1, MZT2B, ENSG00000245330, SNCG, ENSG00000269896, RTN1, PSMD6, TMEM120B, AC096536.2, IFI44, GGA3, ENSG00000267767, REXO2, ENSG00000229291,
AL031963.1, CEP44, FKBP2, AC008875.1, AC093484.4, AS3MT, ATRNL1, HOMEZ, ARHGAP25, SRGAP1, RASL11B, ENSG00000235013, FSTL4, FKBP1C, WDR37, KCNS1, DNPEP, AC093503.1, ZNF562, LGALS4, ABCC9, AL355076.2, RASL11A, ENSG00000231228, MIR3661,
PAIP2B, ENSG00000256951, ARHGAP39, ENSG00000260608, RNU7-75P, AL592211.1, GTSE1, ZNF326, HMCN2, SLC25A3, TNFRSF13B, FDX1, ENSG00000250403, RAB33A, MRPS34, ENSG00000267737, EDRF1, PSMD7-DT, ADGRE3, PSMA1, MACROD2, AC051619.8, LOC107984851, STK32B, RPL34,
FTCD, RBFA, CEBPE, CT62, WTAPP1, DNAH9, ENSG00000225422, SIDT2, EPB41L4A-AS3, ELOA, ENSG00000243402, TTLL10-AS1, ENSG00000229407, AL356277.2, AC008825.1, ENSG00000261471, EED, B3GALNT1, MIR6753, FAHD2B, SMAGP, ZNF286B, RAB2B, NTF4, ENSG00000217950,
PHF5A, SPRR2D, ENSG00000236814, SRSF10, TRMT5, AC005906.2, LOC102546299, SERTAD1, TLK2, AP003472.2, AL139807.1, CHMP1B, FAM161B, ENSG00000229658, ENSG00000278144, SNRNP40, SALL2, RNU6-983P, SSH3, ACTR6, AC073517.1, OGG1, ANKRD28, TRG-AS1, FSD1L,
ENSG00000268750, LHB, RASL10B, C19orf38, FBRSL1, HSPH1, MT-TD, CCDC154, PABPN1, CEP83, DSEL, ENSG00000283511, VRK2, AC011466.3, ENSG00000271576, AL121985.1, SLC9A5, RPN2, ENSG00000131152, LILRB4, JARID2, UFM1, ARHGAP15, ARMC8, ENSG00000255073,
ENSG00000262651, INAFM1, CPNE5, EPIST, LOC390282, VWA5B2, HMGN1P23, GTF3C6, MRPL57P6, PTPN3, SAXO4, MTCP1, ZNF214, CTSZ, LY6S-AS1, CMTM1, PIK3CA-DT, FXYD5, ACADM, ENSG00000197099, LOC124900637, ENSG00000279605, AC067960.1, LOC124904478, AL033384.1,
AL355482.1, ANO9, ENSG00000259863, ZNF683, AL031056.1, LOC101928087, HYAL3, MTARC1, ENSG00000283010, VPS9D1, THAP8, ZNF878, GMPR2, LIN7C, SPHK1, RUFY1, CYP19A1, ZNF563, CD19, UXT, R3HCC1L, HOXC4, HAUS3, NINJ2-AS1, AC090630.1,
TRIM24, CCDC117, ENSG00000279283, KCNG2, ZNF24, SEH1L, GFOD1, PABIR2, NFE4, AC024681.2, CDR2L, HOXD10, LCMT1-AS2, IGHG2, ARLN, ENSG00000261208, CNN1, ENSG00000218890, PLAU, RPS27AP4, ZNRD2, ENSG00000283549, ENSG00000279631, ENSG00000223897, AC087289.4,
MATCAP1, LINGO1, TTC22, ITGAM, ACAA2, AC068418.1, ZNF260, LDHC, C16orf90, LOC101927164, UTY, TNKS, SLIRP-OT1, ATRN, UBE2H, AC087741.1, LTBP2, PELI2, GNG12-AS1, MARCHF1, HTRA1, IGSF11, SBSPON, CACNA1A, MED10,
TSSK6, NSUN3, AP001505.1, ENSG00000227728, POC1B-GALNT4, CST6, LIMD1, OSTF1, ZNF182, ECSIT, TAX1BP3, RPL34P6, ENSG00000259595, CFL2, ENSG00000224436, ATP6V0CP3, CLDN7, ENSG00000277966, RNU6-213P, RAB38, IL5RA, MRM1, LINC00861, ENSG00000224426, ADAM28,
ENSG00000235924, DOCK4, ANHX, SNX30-DT, RPL23, ZDBF2, RNF181, MED21, ENSG00000254692, PEX10, VASH2, FZD3, STK33, PTENP1-AS, EEF1AKMT1, LOC107985101, SGO1, PSMG1, IQSEC3, AC092295.1, LILRA2, PRDM15, SRSF9, ENSG00000234476, ACTR3B,
CPNE3, AC073389.1, EFNB1, EIF2S3P1, LINC01029, ENSG00000235043, RASD2, AC244453.2, AC009133.2, PDLIM1, SSTR4, ATP1B2, SCAMP1, LGR6, TIGIT, CCND2-AS1, LOC101927495, CHST7, TNIP2, TP53AIP1, TSPYL2, RBM14-RBM4, FTSJ3, KCNJ10, MORC2,
VN1R83P, THSD4, TEX14BP, SYNPO2L, MIR449C, SBF2-AS1, MIR3188, ZNG1B, AL031674.1, EEF1A1P42, ATP6V0D2, KCTD18, TFG, ENSG00000224322, ENSG00000248996, TMEM253, ENSG00000279469, RNU6-225P, MROH1, ENSG00000240132, ADD1, DOLK, LOC124900431, SLC25A44, FAM230E,
ENSG00000215873, MAP2K5, Z93241.1, MS4A6E, ENSG00000231468, SLC41A1, ENSG00000227722, C11orf24, MIR4734, PDE4B, MYCN, CORO7, ARMCX4, AREL1, NRTN, AP001625.2, FERMT2, ATP12A, HBEGF, AC010319.3, NCBP2AS2, RPS15AP1, SLC26A8, VAMP2, CCDC142,
FRMD6-AS1, PCSK5, TAT-AS1, MFGE8, ENSG00000283108, ENSG00000111850, ABI3, ENSG00000253294, ENSG00000237382, DNLZ, FBXO16, LINC01124, LINC00602, ENSG00000254240, ABCC13, LOC105370489, NPPB, TSG101, KRTAP12-4, RECK, CCDC174, ELF1, SNX11, AL138831.2, SLC75A1,
HSF5, FBXO3, PFDN1, GALE, NCAM1-AS2, ENSG00000214533, AC131009.2, AC007349.1, ST6GALNAC4P1, BICDL1, CFAP107, WWP1, HCRT, RBM18, ETV6, RBM15-AS1, GID4, AL109945.1, TRIM13, ENSG00000279281, JMJD7-PLA2G4B, ENSG00000231366, GJC3, ENSG00000232608, CLIP3,
CDC42BPG, AC068888.2, LOC105372441, RNU7-90P, HEATR5A-DT, SP5, MARVELD2, MAOA, RETREG3, SSR2, ENSG00000259054, SLC27A6, MIR5088, TRPM4, LEKR1, TMEM11-DT, MTCH2, MIR6794, AC005899.3, USP6NL, GCGR, GPRC5B, ENSG00000231034, ZFP41, SERHL,
ENSG00000270177, KLHL28, IGLV4-69, ATP6AP1-DT, ENSG00000268266, A1CF, DLX6, ANKRD36BP2, IFITM10, AL450468.2, HMMR, PPP2R2A, ENSG00000259531, SRI, OLA1P2, Z98885.3, ANKRD62, ENSG00000258623, AC060766.4, STX8, RTCA, HMGN1P15, ENSG00000182109, MRPS12, AC134682.1,
PRDM10-DT, ZMAT5, AC018558.3, ZNF318, TMEM63C, ANOS1, LINC01095, AFF2, SERTAD3-AS1, ENSG00000261832, EHD1, AIM2, GNB3, H3P33, DUSP12, LOC124902860, FAM237A, HTATIP2, GCSAM, ENSG00000272657, C1RL-AS1, TEAD3, AL365330.1, AC013565.3, BAIAP2L2,
ELMO2, SMC3, AC008438.2, KCNH5, KIAA1586, TMEM97P1, RAD54B, CELSR3, ENSG00000280991, ENSG00000225370, LOC105370792, PARM1, WT1-AS, FIGNL1, FAM199X, USP27X, POR, ENSG00000257379, NAP1L1, EPS8L1, LINC02815, ZNF826P, KLHDC2, ENSG00000259700, PDGFD,
RPS28P2, MRPL57, ENSG00000260219, CLDN14, RYR2, FCRLB, LOC105370455, ENSG00000229539, ANKRD36, ENSG00000259265, MELK, PRNP, XRCC6, LUCAT1, CAMK2N1, ENSG00000223546, ENSG00000267261, PSCA, ASRGL1, PTCD2, ENSG00000231188, ZFP3-DT, TPP1, IHO1, RNF214,
KIF3A, HNRNPM, IRF9, STX4, ENSG00000242908, FAM168B, DBR1, CCDC69, ENSG00000283023, PNRC2, LINC01970, ZC3H6, C4orf17, GARRE1, BCL11B, LINC03011, AP2A1, AC126175.2, AC019349.1, ATP6V1C2, TRAPPC2B, ENSG00000229785, RAB6C, CDC45, LRAT,
MAPK13, ATP6V1E2, MIR3659HG, RNU6-653P, GRHPR, GLUD1P2, TOB1, MIR3945HG, RNU1-123P, H2BC11, ANKAR, SUGCT, ENSG00000214743, RNU6-950P, NACAP2, MPI, PRDM10, PSMC2, LOC105379178, RNU6-1223P, CUEDC1, AC138761.2, SESN1, ERBB3, C10orf67,
ST8SIA5, ENSG00000185960, ENSG00000229498, ENSG00000249599, ENSG00000260526, SMAP2, TRIM21, PIGP, ABRAXAS1, RPL19P14, CTPS2, HECA, ADCY5, DDX47, TFAM, ENSG00000275915, DNM1L, TSPEAR-AS1, HOXD8, FGFR4, ENSG00000278963, ENSG00000233108, BLTP2, ZNF37A, MALRD1-AS1,
CEP112, ARRDC1, SLC6A2, CENPX, EPM2A-DT, MED30, ZBTB20-AS1, SUMO1, ENSG00000238225, AC022392.1, ERI2, AC124283.3, ID2-AS1, AC009065.7, ENSG00000283485, CZIB, HPS3, B3GALNT2, ENSG00000243915, TXLNG, LINC02391, IGLV2-18, BLOC1S4, NRP2, SLC35G3,
TP53I3, MYL12-AS1, DDX24, LOXL2-AS1, EBPL, RAB35-AS1, AC012640.3, ABHD17A, BLZF1, AC010325.2, PRTG, RGL3, PLOD1, RARA-AS1, LINC02709, AF064858.3, ENSG00000229365, ACRV1, INHBE, TAF7, AL031710.2, SNHG15, FBXL19, EMX2OS, AC019103.1,
BAG5, NMUR1, FARP2, PAN2, TRAPPC2, ENSG00000226054, AC012485.1, IFNB1, LOC105372738, USB1, ENSG00000235513, IGLV3-7, ENSG00000279340, ENSG00000247324, RFNG, ENSG00000213120, NUDT22, LOC101929566, ENSG00000224465, ENSG00000257767, RPL23A, OPN3, POMT1, AL133410.2, POLR3F,
SVOP, ENSG00000105793, LZTS3, PELI3, AC005197.1, ELMO1, ZFAND6, LOC124900217, ENSG00000256937, ENSG00000250385, CBLN3, SPINK5, AFMID, MIR942, RAET1G, TTC9, SLC9B2, ENSG00000224252, VPS72, EXOC8, ZFP69, AC011468.5, ADAM32, ATF1, IPO4,
NUP88, CMPK1, LOC124901355, TRIM52, AC087190.2, LINC01159, MRPL35, ZNF713, ESCO2, ENSG00000272619, SPP1, ZFP69B, AL357033.1, DCDC1, SNX8, CHN1, STK4-DT, SH3PXD2B, ENSG00000283143, SNORD1B, PLEKHG4, MAP3K9, RAB2A, BTBD3, LINC02682,
CMAHP, FCF1, CIC, ALDH1L2, MTCO3P47, TAF4B, AMBRA1, HFE, LINC01925, ZSCAN12, ENSG00000228506, C1orf21, ZNF560, ROBO1, ENSG00000227644, AGBL5-AS1, PITPNA-AS1, ENSG00000249779, ENSG00000267990, HTR6, ENSG00000235044, UHRF1, PEF1, ZNF678, PIF1,
DPM1, AC018731.1, LOC124901582, TM7SF3, DUX4L47, IGHD7-27, ENSG00000268434, VASP, ENSG00000225711, TMEM50A, DAP, GRID2IP, PHOX2A, UROD, ENSG00000278922, TVP23C-CDRT4, PEX5, AC112721.2, RNF207, ENSG00000234607, AC013394.1, CCDC18, ENSG00000259788, PRECSIT, KDM7A-DT,
HBM, POFUT3, PAN3, SNAI1, AKAP8L, AC073288.2, LOC105369147, RNA5SP367, LINC00838, ADAMTS16-DT, FUT4, TRAPPC8, COCH, ATP2B1, HLA-Z, RPRD1B, ENSG00000183929, ATF4, LAD1, PCOLCE2, ZNF789, SIRT4, GATAD2A, ENSG00000226644, HSPA6,
FNDC11, BNIP3P11, ENSG00000220483, ENSG00000259738, DNAH5, REEP2, CEP15, TMEM238, P3H3, LINC02210, RRAS, SH3GLB1, ZSCAN16-AS1, GLP2R, GJB6, ENSG00000255921, TP53, INTS4, DHX57, ACTG1P19, MIR148B, MIR3147HG, EFS, TMEM220-AS1, ADPRH,
BMP2K-DT, ZKSCAN8, MGST1, ZNF37BP, ZNF367, TBC1D23, PSTPIP2, SIX6, ENSG00000273066, SAP30L-AS1, ERCC4, RWDD1, STX18-AS1, A1BG, ENSG00000256030, CACNG1, DCP1A, SPPL2B, NT5C, RPL21P126, ENSG00000280132, SLC10A4, HSPA1A, ADAD2, ZNF566,
GNAI3, IL1RAP, STARD13, AC126768.1, ENSG00000269859, DEDD2, LARGE2, GSTM2, TAP1, BTF3L4, RET, FBXO45, MEF2C, ADAP1, POLD2, SIRPA, CCL5, AC020659.2, FRG1-DT, VTI1A, ENSG00000280034, TRAF4, ARID5A, HTR3A, AC055811.3,
HNRNPF, PIK3R2, MPST, ENSG00000279884, CCDC90B, LINC01806, DZIP1L, ENSG00000258785, CEP192P1, ST6GALNAC4, CCDC15, ENSG00000254943, GPR89P, AC009053.2, KIR3DX1, OR10AF1P, ENSG00000265690, IGHJ1, MIR4801, CAMP, IL17D, MIR567, AL161669.1, AC020922.4, SFMBT2,
WDR18, VAV1, LINC03106, UBE2F, RIPOR2, ANAPC2, RN7SL116P, TMEM200C, MIR582, MSC-AS1, LINC01985, LINC01856, FLOT2, NRDC, ENSG00000215838, STEAP1B-AS1, ENSG00000269037, XPO4, ENSG00000269151, SLC9A4, AC084346.1, AC008667.4, PRSS57, PGRMC2, DCTN6-DT,
SLC4A3, NOM1, AL451137.2, AC022148.1, CRYZL2P, LINC01535, WDR73, ENSG00000272195, STXBP3, NDFIP2-AS1, ENSG00000218676, LGALS2, ENSG00000279610, XPO1, OBSCN-AS1, AC099786.3, SENP6, LINC01409, TNFSF15, GMCL1, IFNWP19, DNAH17, NSD3, ENSG00000236514, ZCCHC4,
PIGU, ENSG00000237612, YIF1B, MYL10, RASGRF1-AS1, NAGS, PIWIL4, ENSG00000233871, ENSG00000268729, LOC388282, ALDH4A1, RPS17P6, TM2D1, ENSG00000231793, ENSG00000251204, PPP3CA-DT, ENSG00000103200, PTK2, IGLV3-27, ENSG00000240180, ENSG00000254348, ENSG00000274167, RN7SKP51, H2BC12, LINC01572,
PKIB, INTS13, FAM151B, OC90, SNORD115-10, LINC01115, AL138885.2, LOC105375614, AGAP2-AS1, AC098484.2, MOK, LINC02762, IL24, PIEZO2, AL359081.1, PTGES3, RNF24, AC064853.1, ZNF350, PDP1, ZFP91, PRPF39-DT, ENSG00000227141, GATD1, CABP1-DT,
ENSG00000267299, ENSG00000264066, RN7SL736P, MIR6825, VDAC3, ENSG00000176659, ASXL3, AL359636.1, ZNF568, RWDD4, GADD45A, NBEAL1, ZNF33B, ENSG00000120709, SLC36A1, ENSG00000261420, ENSG00000260861, RNU5F-2P, NFATC3, PLEKHD1, CDKL4, PRRG4, ENSG00000267292, GNL2, TIMMDC1,
MIR130A, SYNCRIP, ZRANB2-DT, IFI16, CDK1, PDCD7, ANAPC5, AL358613.2, FARP1, ENSG00000267624, RNU5F-1, ALDH1B1, FARS2, MTTP, ENSG00000273217, HS6ST3, ZDHHC21, RPS2P32, TMX3, Z93930.3, HEATR5B, ATP6V0A4, ENSG00000234927, RPL10A, RERG,
ENSG00000236712, POP4, PPP1R35, ENSG00000257341, TLNRD1, ZNF417, SH2B2, GIMAP6, HTR1E, OLFML2B, PRADC1, FGF10, AC007389.5, CR1, LOC105371430, TARS2, CREB3L3, ENSG00000280033, AC005307.1, TDH-AS1, SYNGAP1, RAB1A, VAPA, AC011481.1, PELO,
AC099811.5, ENSG00000249176, MIR3913-1, ZNF513, EOGT, MEFV, PKD1-AS1, KIAA1671, TTC31, DHRS12, VMAC, LOC100533653, AC012508.2, ENSG00000243085, AJAP1, AC010735.2, COL4A1, PDS5A, GTF2H3, HEXA, CADM2, ENSG00000227068, ENKD1, VANGL2, CD70,
SRP72, NIN, GRK2, KCNIP1-OT1, MIR4515, ANAPC7, BCCIP, ENSG00000277460, GAD2, GEM, ENSG00000218976, TRIM61, UBE3D, ENSG00000266202, RNU6-916P, C1RL, ZNF17, TMSB4XP4, ETFDH, PRC1, C1orf198, GEMIN5, MRPS5, H2AC10P, MIR5689HG,
PLAT, COL21A1, CCDC186, IGHG3, CRYBG2, BNIP3L, ENSG00000260081, GOLGA5, TNF, UQCRHP1, IGF2BP2-AS1, NLK, IGSF9B, LINC02205, LOC105372480, CCNYL2, PFN4, TNS1-AS1, ART5, SCYL3, AL158801.3, KIF21A, HMGB3P4, LOC105377730, KRT31,
ADORA2A, ETS1, ENSG00000223495, AC131956.2, TLX3, ENSG00000258224, GIMAP1, KIF18B, RASGRF2, LMNA, MIR3591, UBBP4, LINC01010, ACBD3, LRIG1, RN7SL3, TMEM37, PRPF38A, ENSG00000224629, FOXA2, RNU2-4P, CAPN10-DT, MARCHF11, MAPK14, RUSC1-AS1,
COX5B, NUP43, AC010547.2, COMTD1, AC021860.1, TAF1C, SPC25, AL513320.1, CD6, ENSG00000256825, GNAT1, RNASE4, ENSG00000248727, ENSG00000249744, LBH, MIR5696, B4GALT7, HNF4G, ENSG00000258887, DCXR, TFB1M, EID3, ZDHHC8, ZNF592, RNU6-97P,
NDUFB10, DIAPH3-AS1, LINC01779, AL356481.3, CCDC86, DRAP1, CEP57, SNORA55, RUFY2, ENSG00000244036, ENSG00000275468, POLR2H, SNX10, MANSC1, RPS3A, NCKAP1L, E2F6, DNAJA3, ENSG00000228340, AGO1, ENSG00000277782, AC006487.2, AC010280.3, TXNDC15, GNPAT,
PFKM, SFXN5, SCAMP2, ENSG00000254855, ENSG00000243304, ITIH5, AC073842.2, ENDOG, ELOVL3, ICA1L, NETO1, FOXF1, AC012366.1, NGRN, PWWP3A, AC006157.1, AC010632.1, CCZ1B, AL391262.1, ALG2, RASSF9, ZC3H8, AC026471.4, ENSG00000272677, TRABD2B,
CTSH, AC112220.2, SCML2, ENSG00000259059, LINC01833, TRMT9B, FBXO25, C10orf90, NRN1L, PSMF1, LRRC3-DT, CAMK2A, AC005332.4, AL445288.1, ANO4, DEUP1, MIR3142, SNAPC1, ENSG00000261215, DARS1, BCHE, LINC02043, RNVU1-1, AC002472.1, TAF1B,
NIPAL2, WWOX, LOXL1, TM2D2, ZNF441, OGDH, TSSC4, PAPSS1, ENSG00000272693, ENSG00000227110, SF3B4, ENSG00000239569, SNU13, RC3H2, MSS51, HEYL, CALHM2, LINC01750, ZNF433-AS1, MATK, TRGC1, PHTF1, PAQR4, ENSG00000239455, AC026471.5,
PAQR9, AC084781.2, ARID4A, AC067817.1, MX2, ADAM11, GALNT17, ENSG00000279755, TRMU, PPIL2, MIR6776, TFCP2L1, ENSG00000273297, EWSAT1, ATP8A2, FHIP1B, SCNN1G, TIMM22, LEO1, AC108058.1, PLAAT4, WNT5A-AS1, RN7SKP114, AC090115.1, COL1A2,
LIMK2, SNORD14E, AP001180.2, FCMR, P2RX6, AC010883.1, MED12, TRIM34, SYNC, CD99P1, PTPRN2, ZNF569, CYP4F2, ENSG00000231884, TMEM132E-DT, RPL7AP44, FAM230C, H3C1, MYMK, KLHL9, CDX2, SERPINE2, NOLC1, ZNF324B, PDE6A,
ENSG00000228848, RPN1, ENSG00000279699, AL512288.1, RPS27P26, PSMA2, AC092920.1, SLFN11, AL445490.1, DAG1, PPP1R9A, UBASH3A, CDC34, MIB1, ENSG00000259707, PRR29-AS1, PCDHA2, ENSG00000260927, FMNL1-AS1, LYSMD2, ENSG00000231160, QPCT, ENSG00000233529, PLXND1, ENSG00000279705,
IL17RC, ZNF778-DT, SARDH, SHANK2, DPH1, PHC3, VPS26BP1, AL139099.1, SORL1, ENSG00000111671, SCHLAP1, ADH5, HEATR6, FASTKD4, SCN9A, KCTD1, THAP11, RELN, E2F5, GPRC5A, AATBC, ENSG00000267088, LINC01825, YPEL3, SLC35F3,
AL391069.3, RPL10, C2orf15, TLDC2, FUT3, AC007029.1, NPRL2, SCO1, NAIP, NUP210, LYPD6, PDE11A, ENSG00000272639, MIR3185, POLI, VSTM2B-DT, TLR6, ACOXL, CFAP251, KIAA0930, CSNK1A1P1, HMOX2, CCAR1, CALCOCO2, LOC124900439,
CHRNA5, ISY1-RAB43, ERO1A, ZFPM2, AC130343.2, PSMB8-AS1, ENSG00000253549, DDX6, POU6F1, RPS6KB2, RPF1, ENSG00000224207, EZR-AS1, YAE1-DT, PYY, WDR25, MICOS10-DT, SLC25A32, SOAT2, PLAAT3, MT-TH, RPL36AL, HLTF-AS1, NUP62, VRK1,
FNTB, FRG1CP, ZBTB26, KCNJ6, FSAF1, LILRB3, RNF115, AP000721.2, LRRC59, ENSG00000272502, WNT5B, MSRA, ARHGAP44, ENSG00000280155, ATP6V1E1, SEMA5A, ENSG00000260565, MIR34B, OTUD3, ENSG00000270598, RXYLT1, AC015909.3, COTL1, TSPAN1, ENSG00000244273,
ST3GAL6, DTX3, ITPKB-IT1, HSPA4, GALNT7-DT, LOC112268411, C15orf40, SLC35E2B, TMEM106A, NCALD, ENSG00000223478, INPP1, ENSG00000237259, TBXAS1, SCFD1, GSR, SIRPB2, ZNF708, SNORA38, ACOT8, RNU7-169P, CFAP45, LINC02029, LINC02674, LOC124904048,
PECAM1, AC018680.1, RNU6-112P, ARHGAP1, MTCYBP22, DUSP18, TEX41, GNB1-DT, MTND5P11, SNAP23, ENSG00000260281, ENSG00000231584, ZNF341, CEP290, PTPRJ, BAALC, SNORA79B, TOP3B, NRIP3-DT, LINC02097, ENSG00000223986, TDO2, HOXB8, CEBPA, ENSG00000234695,
HINFP, CTSA, SFTA1P, MSL1, SFT2D3, HELB, PBX4, GLCCI1, HCG4P8, ENSG00000249141, ITPR3, ENSG00000244300, SLBP, ENSG00000206828, USP28, NDOR1, TMEM265, NEGR1, CFAP74, FTH1P10, KCNS3, LINC01979, GPC1, IFT38, SNORD18A,
SLC16A1, MSL3P1, CCR5, CDK5R2, FDXACB1, KCNE3, CETN3-AS1, ZNF423, ARF3, KPNA6, TBC1D16, RAB8A, MRPS2, CD226, FOXI3, COA8, NKX6-1, COMMD9, PURB, ENSG00000231743, PLD4, USP24, AC121338.2, CLSPN, ENSG00000235811,
RNU6-787P, ZNF420, RSPRY1, HDAC4, COLCA1, SLC45A3, IGLV3-16, SLC25A30, THSD7A, RPS2P10, ENSG00000279476, ENSG00000267642, ANO6, ENSG00000237945, RPL35P10, ABCC1, ENSG00000277269, ENSG00000252211, SLC4A11, ENSG00000228532, ZNF75D, EMX1, ENSG00000279259, SLC25A33, ENSG00000260892,
ANKIB1, AC093496.1, HSD11B2, CALCB, ENSG00000279742, MRO, SNX18, ENSG00000217643, PMP22, BRPF1, LINC01431, ENSG00000258311, AC073343.2, RASL12, ENSG00000245281, SLC2A1-DT, ENSG00000257327, AC010487.1, SMARCA2, ABCA1, ADAD2-AS1, BEND7, GLDN, SCAI, SGK2,
PJA1, ALDOA, METTL27, TOMM7, EPB41L1, APTX, ENSG00000254061, DEK, WNT10A, ASZ1, RER1, NUP62CL, AL359878.1, AC136475.3, AL138733.2, NDUFB6, ENSG00000273272, HDDC3, PCAT7, PYGO2, MS4A4A, SOX9, SYP, ENSG00000276991, STATH,
IVD, POM121C, SPON2, AC008060.2, CARM1, ITGB4, IL1R2, ENSG00000236519, MRPL58, ENSG00000261092, AC021016.3, CD300C, TEDC2, UNC5B, ENSG00000255286, SLC35F1, ENSG00000224829, CAMK2B, ENSG00000279422, PLA2G6, ACER2, ATXN1L, PHLPP2, MIR933, RDM1P5,
RHOBTB1, AC008395.1, CELF1, KRTAP10-6, ENSG00000224806, SLC6A8, ENSG00000237236, ENSG00000260657, DNAJC25, LILRB2, AC124067.4, ASAP3, ATG12, SAT1, AC099677.4, LOC390251, GCAT, CCDC88C, CLUHP3, C1QTNF3, C5orf46, ADAMTS14, SMIM10L2A, RNF6, SEC22A,
KIF5C, HOTAIR, PICK1, FLI1, SOCS7, SPDL1, ZNF141, WDR31, AC012615.2, CPD, DCSTAMP, RPL9P17, ENSG00000164393, NKAIN1, MIR27A, NSA2, ENSG00000250914, ENSG00000259983, CDCA8, AC015911.2, CFAP58, ENSG00000226856, SLC9B1, CCNY, ENSG00000258999,
KBTBD11, RAD51AP1, GARS1, AP001160.3, MAPK8IP1, NFASC, TP53RK, SUSD2, LINC02321, FBN2, MTR, ZNF271P, FAM110A, ZNF48, NOB1, STX5, PRDM9, ACOT1, ZNF286A, AL049597.2, RASIP1, SLC6A6, RPL18, ZNF586, HK2-DT,
SURF2, ENSG00000257878, ENSG00000271959, IMPDH1, FAM185A, ENSG00000216657, MVP, CTLA4, ENSG00000213786, SLPI, ELMOD1, ULBP1, ENSG00000227004, PRKAR2B, AL442071.1, TCEAL8, ITGAL, ENSG00000170647, GPC4, EPM2AIP1, WDR83, RBMS1, SPINT2, ENSG00000226570, CRYGN,
ADGRA1, STUB1, SYT2, RPL38, RUVBL2, SP6, MACO1, DCLRE1B, FBXO8, MIR6129, POM121L9P, NDUFA1, XYLT1, MTDH, WWC3, MUC12-AS1, ENSG00000199815, ENSG00000182814, EPG5, NISCH, SHANK1, EPM2A, ENSG00000268486, LINC01988, RTF2,
ZNF449, ENSG00000267654, ENSG00000214812, AC011840.3, HNF4A, LGALS8, ENSG00000267348, AC020663.2, KIF20A, MIR1302-3, INKA1, EIF2AK2, CCDC162P, SPRY2, ENSG00000282358, MCRIP1, RNU7-127P, ZNF582, ENSG00000228043, AF131216.4, ENSG00000265118, EAF2, OR13J1, AC016027.3, GALNT11,
XRCC2, RGS10, IGDCC3, MEF2C-AS1, AC013436.1, FO704657.1, FBXO21, RNU6-1227P, UBE2N, TMEM130, NIPAL1, ERCC5, ZNF850, TRBV8-1, ENSG00000227925, AL157871.6, RPL13P5, KTN1, AC092117.1, LOC100419293, PNISR, ENSG00000272772, AL136115.2, RCSD1, TM4SF19-AS1,
SNHG19, LINC02724, CBX1, AC022201.2, MARK1, LHFPL1, SSB, BAAT, STRADB, ENSG00000260342, KRTAP4-5, ZNF414, LOC104613533, BCRP2, SORCS3, AC104389.5, MISO1, AC022113.1, TBK1, ADCY9, SLC2A9, PGPEP1, AC008738.1, RNU6-58P, BEND3,
ASCL1, MIR4754, FGF21, ANXA5, MRE11, TRIB3, PTPN22, SYNE3-AS1, AC087235.2, LINC01426, LAP3, SNORD24, ENSG00000243280, SNORD58B, SRP19, ADPGK-AS1, SNORD1A, ADAMTS3, LGMN, CDKN1A, AC128709.1, ENSG00000274721, MOXD1, TBC1D5, CREG1,
COX4I2, LINC00652, ARHGEF1, PMEPA1, LINC02882, FAM47E-STBD1, MYADML, FITM2, ENSG00000234663, DRC4, TRBJ2-2P, RTCB, TMEM119, ENSG00000251648, CHMP6, ALOX12P2, ARL4C, SMAD2, ASXL2, ENSG00000279444, LOC100996660, PVRIG, TBC1D9, ENSG00000228288, OGN,
SYNE3, EIF1AY, HTR4, YIPF1, TMEM219, FAM240C, MMS19, RNA5SP456, YARS2, HMGN1, RTTN, ADAMTS15, LINC01391, CERT1, FGF19, TPTE, LOC124906146, MMRN1, OAS2, RNU6-450P, TIE1, AL390294.1, NEDD4L, FIZ1, PROM2,
DYNC1I2, PCCB, MAP6, CEBPG, INO80C, PDCD6IPP2, NBR2, AL035701.1, RHOT2, EIF3FP3, NIT1, TSPAN19, RNA5SP77, DRAM1, SCAND1, CFAP100, SMTN, TP53INP2, TERF1, BBX, BMP7, ENSG00000225871, SNX30, ENSG00000273137, SMYD5,
MTPAP, LOC105377155, ENSG00000227766, RN7SL145P, SUCLA2, RAB3GAP1, ENSG00000227175, ENSG00000155070, ENSG00000253966, GFOD2, CHEK1, AC004528.2, MFHAS1, FLVCR2, SARS1, LOC100421465, TNIP3, LRRIQ1, HDGFL2, HRG, AL357127.1, SLC35F5, ENSG00000261886, RNU6-942P, ENSG00000226220,
ENSG00000230427, AP1B1P1, AMMECR1, RDXP1, REN, NOMO3, RIMOC1, KLF11, ENSG00000227671, TRGJP, MROH8, MGAT5B, RMDN3, BIN1, RN7SL604P, ST8SIA3, MYO7B, TRAM2, AC006026.3, CYP2AB1P, LINC00904, NIPSNAP3B, MIA3, RN7SL38P, SNORD2,
SNORA16B, SACK1G, AP003419.2, EYA4, GPR158-AS1, ENSG00000225386, MIR550B2, CIB4, DPEP1, SEPTIN11, TOX, MIR210HG, AC000403.1, PUM2, NRXN1, RN7SL335P, PLSCR1, ENSG00000229862, ENSG00000271365, CEMP1, PENK-AS1, CCDC61, PCOLCE-AS1, CCDC110, ENSG00000257228,
MARS2, AC005832.1, ENSG00000259010, IDUA, ENSG00000280211, AC015853.1, ROBO3, TAS1R1, TMC4, SEZ6L2, ENSG00000264245, TRO, ZNF20, AP000842.1, TMEM138, XRRA1, SYNM, PELATON, GLDC, ENSG00000229715, YBX1P4, AC073342.2, RNU6-256P, TFRC, SLCO1C1,
ENSG00000272282, HCP5, ENSG00000280530, SLC39A8, RNU7-26P, MALSU1, ENSG00000181135, IFT27, TMEM102, TRMO, LRRC4, RPL31P56, MIR7-2, CLN5, DPY19L2P3, VGLL2, CIAO2A, HEXIM1, LRRC24, FERMT1, FLYWCH1, LOC100418723, MRPL38, RNF146, CASTOR2,
METTL2A, DCUN1D5, AL451085.1, XNDC1N, NAGPA-AS1, ENSG00000272081, LIPT2-AS1, AKAP19, ENSG00000232912, RIMS3, MIR5698, CBFB, CPED1, MON1A, CUTA, CPE, PAPSS2, PPP1R12A-AS1, SLC43A3, HMGA1, TULP2, LINC02201, CSNK1E, ACTG1P25, CAPS2,
ENSG00000186047, IDH1, SPTB, TDRD5, ENSG00000228782, SIVA1, CLDN11, DLGAP4, N4BP3, LINC00477, ENSG00000258101, AK9, AL391834.2, LINC02024, RNA5SP55, KYNU, MYH10, ENSG00000259664, RASGRP3, TTPA, AL355001.2, HES1, FBXO6, AC008966.2, RASGEF1A,
ETFA, GPR50-AS1, HERC5, GNPTG, LOC100422399, SPX, RAB23, SLAMF7, SOCS5, CALD1, ENSG00000266441, RNF220, ZNF252P, CCDC144A, NPM2, Z99572.1, GOLGA7B-DT, ARK2C, RARS2, N4BP1, ENSG00000228159, ENSG00000233491, AL645924.1, GPS1, PATJ,
PRODH2, AC007463.1, KCNJ5, CHODL, SUMO3, SPACA3, SNORD115-37, ENSG00000256717, SETD1A, ENSG00000233937, CDS1, ENSG00000268784, AC091849.2, RUNDC3B, RNU6-513P, ERAS, TM4SF19, TBC1D13, EVX1, ZNF524, TUSC3, ENSG00000257599, BMP1, RD3L, FRG1BP,
MTHFD2P3, AC005632.3, DGLUCY, GRK5, SPIB, AC137630.4, UBE4B, TPI1P2, RNU6-696P, PTGES2-DT, BDNF, SHC1, ENSG00000258653, SCYL2, AC007991.3, SCAF8, AC015819.2, GPRASP2, LINC01176, LINC01116, YME1L1, ZNF699, CDC27, ENSG00000256083, AC010542.5,
KHDC3L, CYP3A7-CYP3A51P, LOC100422287, FBXW2, MKI67, LRRC42, ENSG00000276685, LOC105371022, RPEL1, ZSCAN29, LOC100289230, MYLIP, ENSG00000232874, BTN2A2, SPAG1, RNVU1-28, AL080317.1, LINC02774, TMSB4X, HYOU1-AS1, HUWE1, UBXN11, XPC, ROPN1L, MIR3613,
SRA1, PRICKLE3, AC002101.1, LOC101927269, ENSG00000258777, C1orf53, AP006587.1, DUSP6, POLD1, TEPSIN, ILF3, RNA5SP357, TSNAX-DT, MAPK12, ADCY6-DT, PEMT, GAMT, ENSG00000183308, TASOR2, ZNF557, AC005288.1, PRR16, RLN1, AP006621.1, GDF10,
ABCA9, GINS4, LENG9, CASR, ENSG00000279155, LINC01259, ENSG00000204860, TENT2, PRPF3, TMEM38A, ENSG00000273249, IL7, TMEM132C, DPYSL4, HSD17B1, ELP2, KRT10-AS1, MIR223HG, CAP2, STOX1, AC004870.4, GINS1, PHOSPHO1, AC027117.1, STX16-NPEPL1,
NEK4, SGF29, TNFRSF9, AL732314.6, ENSG00000224291, DEF8, AC092119.2, GTF2A1-AS1, TMEM101, RHOQ, CNTFR-AS1, SNHG11, SIGLEC14, ARRDC3-AS1, HTRA2, ABCA15P, RN7SL688P, MIP, MMP14, SPATA7, ENSG00000238164, ENSG00000268157, STK11, TKTL2, RRN3P1,
GAS5, VAV3, NOP56, CLIC3, FAM222A-AS1, ENSG00000269148, PTP4A3, TREML2, RCBTB1, ZFP2, RN7SL521P, MIR638, ACTA2-AS1, SPRR2A, TRAM2-AS1, MIR4539, FHL3, ZFPL1, RAB9B, GUSBP11, CLEC12A, E2F1, PCDH10-DT, ENSG00000250536, LOC105371574,
PRPSAP1, ARSB, GRTP1, LOC100506271, SLC68A1, ENSG00000255136, CDC14A, PNKD, EPB41L4A-DT, RNU7-60P, INTS14, SLC26A2, CHRM1-AS1, TRIM31, BTLA, RFKP3, ENSG00000282682, PNLDC1, ZNF446, MMEL1-AS1, TICRR, SNORA30, KCNMB4, ENSG00000260170, CHRNA3,
GJD3, ATG3, RNA5SP305, PAK5, IGLV1-40, ENSG00000200966, PCDHGB2, SEMA7A, NCKAP5L, DMAP1, CLN3, EDARADD, CRYBG3, SRSF2, MAPK7, BLOC1S5-TXNDC5, TSPYL5, GREB1, TP53TG1, INCA1, ENSG00000235298, ENSG00000264070, TRIM33, ASF1B, H2BW2,
MAGOHB, TMEM214, LIFR-AS1, ENSG00000251619, MRPL10, ENSG00000261793, TUBGCP4, MAPK9, ADD3-AS1, SLC18A1, RHNO1, ENDOU, AC090415.2, ENSG00000180071, USP16, LCE1E, TRPT1, GTF2IRD2B, TMCC1-DT, COA7, TMEM71, H4C4, MRPL15, RN7SL843P, GIPR,
AC022007.1, SANBR, INSM1, PAFAH1B2P2, COPS5, ENSG00000215349, PSMG2, B9D1, KRT8P41, ZBED1, RNF224, ENSG00000272346, DYNC1LI1, TRPC6P1, ADGRG6, ENSG00000178882, DDX60L, MIR3663, FOLR2, AC051619.7, NDNF, SIGMAR1, CELF5, OIP5-AS1, S1PR1,
TRDD2, SORD, ADAM8, MCF2L2P1, AC009119.2, GTF2IP4, ENSG00000227910, LOC124904242, P4HTM, ENSG00000232943, SLC7A6OS, AC008700.1, RGS5, MAP3K8, NKTR, AC015468.3, MS4A3, FBXO38, AP004609.3, MIR455, CIB1, KDM6B, EBF4, CIPC, TRMT10C,
SIRT2, ZSCAN22, POLR1F, ZNF142, RNU6-396P, PHKA2, AC007250.1, FAR2-AS1, CCDC97, LINC02432, AGPAT3, GABRR1, ENSG00000255900, TOP3A, DCAF4L1, RAD23B, AC026124.2, SENP5, ENSG00000279599, VMP1, EIF2S3, AL590408.1, KRCC1, FAM135A, RAMP2-AS1,
ARL5B, HOMER3, ENSG00000259424, MIR6074, MIR3681HG, REC8, ZNF385A, ENSG00000237920, PRR36, AC002470.1, RPS6KA5, LOC124903398, PLEKHH2, GAB3, ABL1, RPS8, SCN11A, SNORD6, SNORD30, ZFHX4, MTA2, PTPN7, LAPTM4A, PAXBP1, ENSG00000270993
